Organism: Homo sapiens
Source: ChEA3 tissue library, urinary
Content: genes co-expressed with the factor in samples of this tissue

Co-expressed genes (300):
DLX4, NKX2-5, BARHL2, LBX1, GATA4, GBX1, ZNF689, BRSK2, PITX3, CDC25A, ZNF768, HOXD13, HAND1, CERS1, RNF40, NKX3-2, NPAS1, DHFR, NT5C3B, RAC3, CDT1, RPS2, MPP2, JPH3, WNT10B,
EN2, SYT3, NEUROG2, GRK6, FZD9, MCM2, VAX2, DPYSL5, PDX1, PARP1, COPS3, SP9, DIRAS1, SLAIN1, HDHD5, SPINK2, NKX2-8, PDXP, ABT1, CDC45, EPOP, RFC2, SNAP47, ENTREP3, RNASEH2A,
GEMIN4, SMOC1, USP39, SSRP1, RIMS4, KHSRP, FKBPL, UBE2O, NCAPD3, POLA2, PTF1A, EIF4A3, NABP2, URAD, PRMT2IP, INTS14, RP11-452G18.2, MLST8, SNCB, MRPL12, TIGD3, EXO1, NCAPH, EDC3, RPL8,
MAZ, FEN1, PRMT5, RPA2, BIRC5, TMEM198, RDM1, MCM10, MPI, FARSA, DEAF1, HIRIP3, CHAF1A, SNRPB, MRPL37, DMRTA2, TAF5, AGBL5, CRYGD, ALKBH5, CDC6, PPP4C, YDJC, TRAP1, C1QBP,
TIPIN, XRCC6, UBE2S, PRRT4, MIF, REEP2, MDC1, MCM7, ARHGDIG, MYBL2, CCT7, HTR6, PUSL1, TCOF1, DLX2, RADX, ALKAL1, IGF2BP1, GLA, SETD1A, DPF1, ESS2, NKRF, RFC5, TARS2,
CKB, DNAAF5, FRAT2, ENO1, LHX2, TUBG1, TIMM17B, FOXC1, EFTUD2, RCC1, RRP7A, POU4F1, LINC02693, HOXC13, MTHFD1, HMX1, HROB, MCM3, UTF1, RPS2P46, GLO1, ISL2, ADISSP, DHX30, C19orf81,
NME4, RP11-251G23.2, ADCK2, KRTAP19-1, HDDC3, WNT3A, GATA6, BCOR, FNDC10, RPS2P55, KCNC1, BYSL, HMX3, DCTPP1, NAA10, CDCA5, IGKV1OR1-1, BHLHE23, POP7, PAGR1, TEX36, EEF2, CSK, CCDC184, CENPU,
CFAP119, TOP3A, PRR14, TEDC2, ALX4, ASF1B, FTLP12, SIX1, GMNN, NUP205, SENP3, DAXX, BORA, RANBP1, FOXG1, JMJD4, FOXRED2, XRCC3, NOC2L, NOP14, DCLRE1B, SLC35F1, TACC3, PCDH19, MID1,
NME1, VGLL2, TAF5L, PRC1, ALKBH1, ADAT3, UBE2M, PCGF6, MRPS34, CCT3, NUP133, ELK1, PKMYT1, CENPV, ESPL1, POLD1, BCRP7, THAP7, POLR3H, ORC1, CBX2, CCDC140, MANEAL, ALYREF, ZNF777,
CILP2, NVL, TOMM40, DRG1, CDC7, RP11-927P21.9, SNRPA1, UBL7, DTL, CSPG5, RRM1, SAAL1, NT5C1A, DNAAF3, MCM4, SPEM1, TAB1, GINS2, SLIT2, DARS2, RNF187, FOXB1, CDC23, CSNK1E, RPRML,
XTBD1, NHP2, PRPF19, PLK1, RAD54L, KLHDC3, GTPBP3, AHRR, MCM6, ZNF503, TMEM121, HDAC3, SCML2, PA2G4, DLX1, C18ORF21, MEN1, FBXL19, POLR3A, PRCC, TMEM106C, FMC1-LUC7L2, PYGL, MCMBP, RP11-536C10.19,
MAP6D1, C9orf40, C22orf46P, CFC1, MAPK8IP2, TBC1D10B, PFAS, PRPS1, GTF3C5, LHX8, DHX37, STIP1, TTLL12, ZKSCAN8P2, HPRT1, NRGN, EIF3I, HIC2, PYCR3, LAGE3, UNG, FBL, ZWINT, NDC1, BLM

Transcription factor: CDX2 (caudal type homeobox 2)
